NME2 (NME/NM23 nucleoside diphosphate kinase 2)
Homo sapiens, ChEA3 tissue library, urinary

Content: genes co-expressed with the factor in samples of this tissue

Co-expressed genes (300):
PSMB3, RPS10, MRPS2, NME1, EMC9, TTC4, PHB1, NHP2, MTX1, MRPL12, DCTPP1, PRPF31, POP7, MRPS34, PA2G4, ZNF593, TOMM40, APRT, WDR77, SNRPC, PGP, MRPL37, LSM4, NOB1, MRGBP,
RITA1, CCNQ, MED27, RPS15, DDX49, NAA10, HDAC3, NTMT1, RPL27, EXOSC4, ZC3HC1, EOLA2, CHCHD2, MRPS7, STUB1, AP2S1, NUTF2, KDM4D, CDC123, SNRNP25, POLR2F, TMEM11, CCDC86, EIF3I, MDH2,
BNIP1, CHMP6, SNRPB, PES1, LAGE3, PRELID1, MTFP1, KTI12, RPL35, PRMT5, POLD2, MRPL28, FKBP4, UBL4A, RPL26L1, BOLA2B, PPA1, MRPL58, EEF2KMT, NAXE, HSPA14, NABP2, PSMG3, CCT7, BYSL,
TIMM23, ADISSP, FKBPL, PPIH, EIF5A, MRPL9, MZT2A, DDX28, FARSA, AMZ2, STRA13, CCDC137, MCTS1, RNF113A, TIMM22, COPS3, CMC4, RPUSD1, UBE2L3, ALYREF, DGUOK, SNRPD3, UBE2S, DRG1, MRPL14,
EXOSC5, AURKAIP1, PSMB4, MRTO4, UBL7, NPM3, STOML2, RNASEH2A, PPP4C, CLPP, GEMIN7, NDUFB11, MIF, CFAP20, MRM3, FEN1, RPS2, WDR46, CDK4, HSD17B10, C9orf40, PRDX1, ENHO, COA6, SNRPD2,
PREB, RUVBL2, JTB, MPV17L2, MRPL36, MRPL11, TIMM17B, AATF, PUSL1, IMP3, XTBD1, NDUFB10, PEF1, TK1, REXO4, RFC2, MRPS9, PSMD8, MLST8, RPL8, CCT4, ATP5MF, PCMT1, YDJC, EIF6,
GADD45GIP1, B4GALT2, CDK5, LRRC59, OIP5, ERAL1, HPRT1, VPS25, CCT3, RPL36, AIMP2, CCDC167, GPATCH3, MRPL10, PPAN, GPN3, RPS17, C1QBP, RPA2, RPL38, BABAM1, SMIM10, MRPS24, POLR2E, HRAS,
PSMF1, TOMM6, CENPN, LRR1, MZT2B, PPM1G, GTF3A, CD320, SAC3D1, RPS19BP1, FBL, RNF126, LSM1, NR2C2AP, ATAD3A, MAD2L1BP, NELFE, COPRS, POLR2J, GRK6, MRPL45, NUDC, PSMB5, TUFM, RPP25L,
RPS2P5, BOP1, POLR1H, TOMM22, BRMS1L, H2AZ1, CD2BP2, GFER, NT5C3B, RPP38, CHCHD1, MAD2L2, RAN, NUDT1, UBAC1, NOP14, MTHFD1L, RPL36A, RP3-461F17.3, MRPS12, OXLD1, FADD, PSMB1, SSNA1, NSUN5,
PRDX4, LL22NC03-80A10.6, SAAL1, RRM1, SURF2, NUP37, PSMD7, DAP3, NDUFAF8, ZNF581, NDUFS5, MRM1, RRP7A, ADSL, NME1-NME2, PSMC3, MAP6D1, ZNF511, CCDC124, ARMC6, ZNHIT2, POLR1E, DTD1, POLE3, DUS2,
MRPL38, UTP18, ELOF1, UBE2T, PINX1, FTSJ3, TUBG1, SLIRP, PDCD5, POLR3H, HIRIP3, METTL1, C19orf53, PSMA4, MRM2, MRPS18A, TMA7, CTU2, ASF1B, ELP5, FAU, EIF3D, NTHL1, TMEM106C, ABT1,
PPP1R14B, IFRD2, HAX1, PSMA5, ARL6IP4, RPSA, NOL10, XRCC6, SFXN4, SCO2, SSRP1, SF3B5, CDC45, LSM2, ZNF205, TSFM, DPM2, LSM3, LAS1L, ESS2, LSM10, RPL18, SPINK2, FAM241B, MRPL23
